GO term: mRNA dihydrouridine synthase activity
Species: Arabidopsis thaliana
Database: Gene Ontology annotations
Description: Catalysis of the reaction: mRNA-uracil + NAD(P)+ = mRNA-dihydrouridine + NAD(P)H+ + H+.
Identifier: GO:0106414
Parent terms: is a RNA dihydrouridine synthase activity
Aspect: molecular function
Evidence codes: IEA electronic annotation; ISS sequence or structural similarity

Genes annotated directly (1):
- AT4G38890 (FMN-linked oxidoreductases superfamily protein): enables, ISS; IEA
